# platelet activation (GO:0030168)

Organism: Homo sapiens
Source: miEAA, GO Annotations indirect mature

microRNAs (900):
hsa-let-7a-5p, hsa-let-7b-5p, hsa-let-7c-5p, hsa-let-7d-5p, hsa-let-7e-5p, hsa-let-7f-5p, hsa-let-7g-5p, hsa-let-7i-5p, hsa-miR-1-3p, hsa-miR-101-3p, hsa-miR-106a-3p, hsa-miR-106a-5p, hsa-miR-106b-5p, hsa-miR-107, hsa-miR-10a-5p, hsa-miR-10b-5p, hsa-miR-1180-5p, hsa-miR-1183, hsa-miR-1184, hsa-miR-1193, hsa-miR-1200, hsa-miR-1205, hsa-miR-1206, hsa-miR-1207-3p, hsa-miR-1208,
hsa-miR-122-5p, hsa-miR-1224-3p, hsa-miR-1224-5p, hsa-miR-1225-3p, hsa-miR-1226-3p, hsa-miR-1226-5p, hsa-miR-1228-3p, hsa-miR-1233-3p, hsa-miR-1234-3p, hsa-miR-124-3p, hsa-miR-1247-3p, hsa-miR-1249-3p, hsa-miR-1249-5p, hsa-miR-1250-3p, hsa-miR-1252-5p, hsa-miR-125a-3p, hsa-miR-125a-5p, hsa-miR-125b-2-3p, hsa-miR-125b-5p, hsa-miR-1260a, hsa-miR-1260b, hsa-miR-1262, hsa-miR-1266-5p, hsa-miR-1267, hsa-miR-1268a,
hsa-miR-1268b, hsa-miR-127-5p, hsa-miR-1273h-5p, hsa-miR-1275, hsa-miR-1277-5p, hsa-miR-128-3p, hsa-miR-1285-3p, hsa-miR-1288-5p, hsa-miR-129-5p, hsa-miR-1292-3p, hsa-miR-1294, hsa-miR-1295b-3p, hsa-miR-1304-3p, hsa-miR-1304-5p, hsa-miR-1305, hsa-miR-1306-5p, hsa-miR-1307-3p, hsa-miR-130a-5p, hsa-miR-130b-5p, hsa-miR-132-3p, hsa-miR-1343-3p, hsa-miR-135a-5p, hsa-miR-136-5p, hsa-miR-138-2-3p, hsa-miR-139-5p,
hsa-miR-141-3p, hsa-miR-142-3p, hsa-miR-143-3p, hsa-miR-143-5p, hsa-miR-145-5p, hsa-miR-1468-5p, hsa-miR-146a-5p, hsa-miR-146b-5p, hsa-miR-1470, hsa-miR-148a-3p, hsa-miR-148a-5p, hsa-miR-148b-3p, hsa-miR-149-3p, hsa-miR-149-5p, hsa-miR-150-5p, hsa-miR-153-5p, hsa-miR-1538, hsa-miR-155-5p, hsa-miR-15a-3p, hsa-miR-15a-5p, hsa-miR-15b-5p, hsa-miR-16-5p, hsa-miR-17-3p, hsa-miR-17-5p, hsa-miR-181a-2-3p,
hsa-miR-181b-2-3p, hsa-miR-181b-3p, hsa-miR-181c-3p, hsa-miR-1825, hsa-miR-1827, hsa-miR-183-3p, hsa-miR-185-3p, hsa-miR-186-3p, hsa-miR-186-5p, hsa-miR-18a-3p, hsa-miR-18a-5p, hsa-miR-18b-3p, hsa-miR-1908-5p, hsa-miR-190a-3p, hsa-miR-1910-3p, hsa-miR-1913, hsa-miR-1914-3p, hsa-miR-192-5p, hsa-miR-193b-3p, hsa-miR-195-5p, hsa-miR-196a-3p, hsa-miR-197-3p, hsa-miR-1976, hsa-miR-199a-3p, hsa-miR-199a-5p,
hsa-miR-199b-5p, hsa-miR-19a-3p, hsa-miR-19b-3p, hsa-miR-200a-3p, hsa-miR-202-3p, hsa-miR-203a-3p, hsa-miR-203b-3p, hsa-miR-204-5p, hsa-miR-205-5p, hsa-miR-208a-3p, hsa-miR-208b-3p, hsa-miR-20a-5p, hsa-miR-20b-5p, hsa-miR-211-5p, hsa-miR-2115-5p, hsa-miR-2116-5p, hsa-miR-2117, hsa-miR-214-3p, hsa-miR-214-5p, hsa-miR-215-3p, hsa-miR-218-5p, hsa-miR-219b-3p, hsa-miR-22-3p, hsa-miR-22-5p, hsa-miR-221-5p,
hsa-miR-223-3p, hsa-miR-223-5p, hsa-miR-224-5p, hsa-miR-2276-5p, hsa-miR-23a-3p, hsa-miR-23a-5p, hsa-miR-23b-3p, hsa-miR-23b-5p, hsa-miR-23c, hsa-miR-24-3p, hsa-miR-2467-3p, hsa-miR-25-5p, hsa-miR-2682-3p, hsa-miR-26a-1-3p, hsa-miR-26a-2-3p, hsa-miR-26a-5p, hsa-miR-26b-5p, hsa-miR-27a-3p, hsa-miR-27a-5p, hsa-miR-28-3p, hsa-miR-296-5p, hsa-miR-297, hsa-miR-298, hsa-miR-29a-3p, hsa-miR-29a-5p,
hsa-miR-29b-1-5p, hsa-miR-29b-3p, hsa-miR-29c-3p, hsa-miR-302a-3p, hsa-miR-302a-5p, hsa-miR-302b-3p, hsa-miR-302c-3p, hsa-miR-302d-3p, hsa-miR-302e, hsa-miR-302f, hsa-miR-3064-3p, hsa-miR-3065-3p, hsa-miR-3074-5p, hsa-miR-30a-3p, hsa-miR-30a-5p, hsa-miR-30b-3p, hsa-miR-30b-5p, hsa-miR-30c-1-3p, hsa-miR-30c-2-3p, hsa-miR-30c-5p, hsa-miR-30d-3p, hsa-miR-30d-5p, hsa-miR-30e-3p, hsa-miR-30e-5p, hsa-miR-31-3p,
hsa-miR-31-5p, hsa-miR-3121-3p, hsa-miR-3122, hsa-miR-3124-3p, hsa-miR-3126-5p, hsa-miR-3127-3p, hsa-miR-3127-5p, hsa-miR-3130-3p, hsa-miR-3133, hsa-miR-3135b, hsa-miR-3137, hsa-miR-3140-3p, hsa-miR-3148, hsa-miR-3150b-3p, hsa-miR-3152-3p, hsa-miR-3152-5p, hsa-miR-3153, hsa-miR-3161, hsa-miR-3163, hsa-miR-3164, hsa-miR-3173-5p, hsa-miR-3178, hsa-miR-3179, hsa-miR-3182, hsa-miR-3183,
hsa-miR-3186-5p, hsa-miR-3187-3p, hsa-miR-3187-5p, hsa-miR-3190-5p, hsa-miR-3192-5p, hsa-miR-3194-3p, hsa-miR-3194-5p, hsa-miR-3197, hsa-miR-3199, hsa-miR-3200-3p, hsa-miR-3202, hsa-miR-320a-3p, hsa-miR-320b, hsa-miR-323a-5p, hsa-miR-324-3p, hsa-miR-324-5p, hsa-miR-325, hsa-miR-326, hsa-miR-329-3p, hsa-miR-331-3p, hsa-miR-335-3p, hsa-miR-335-5p, hsa-miR-337-5p, hsa-miR-338-3p, hsa-miR-339-5p,
hsa-miR-33a-3p, hsa-miR-33a-5p, hsa-miR-33b-3p, hsa-miR-33b-5p, hsa-miR-342-5p, hsa-miR-345-5p, hsa-miR-34a-5p, hsa-miR-34b-3p, hsa-miR-34c-5p, hsa-miR-3609, hsa-miR-3612, hsa-miR-3613-3p, hsa-miR-3614-3p, hsa-miR-3614-5p, hsa-miR-3616-3p, hsa-miR-3616-5p, hsa-miR-3619-5p, hsa-miR-362-3p, hsa-miR-363-3p, hsa-miR-363-5p, hsa-miR-3652, hsa-miR-3655, hsa-miR-3659, hsa-miR-365a-3p, hsa-miR-365a-5p,
hsa-miR-365b-5p, hsa-miR-3661, hsa-miR-3663-5p, hsa-miR-3664-3p, hsa-miR-3664-5p, hsa-miR-3665, hsa-miR-3667-3p, hsa-miR-367-5p, hsa-miR-3670, hsa-miR-3672, hsa-miR-3674, hsa-miR-3677-5p, hsa-miR-3688-5p, hsa-miR-3689a-3p, hsa-miR-3689b-3p, hsa-miR-3689c, hsa-miR-3692-3p, hsa-miR-371a-3p, hsa-miR-371b-3p, hsa-miR-372-3p, hsa-miR-373-3p, hsa-miR-375-3p, hsa-miR-377-5p, hsa-miR-378a-3p, hsa-miR-378a-5p,
hsa-miR-378g, hsa-miR-383-3p, hsa-miR-383-5p, hsa-miR-3907, hsa-miR-3912-5p, hsa-miR-3913-3p, hsa-miR-3913-5p, hsa-miR-3915, hsa-miR-3924, hsa-miR-3925-3p, hsa-miR-3929, hsa-miR-3934-5p, hsa-miR-3935, hsa-miR-3940-3p, hsa-miR-3941, hsa-miR-3960, hsa-miR-410-3p, hsa-miR-412-3p, hsa-miR-421, hsa-miR-422a, hsa-miR-423-3p, hsa-miR-423-5p, hsa-miR-424-5p, hsa-miR-425-3p, hsa-miR-4252,
hsa-miR-4257, hsa-miR-4258, hsa-miR-4270, hsa-miR-4273, hsa-miR-4277, hsa-miR-4279, hsa-miR-4282, hsa-miR-4284, hsa-miR-4287, hsa-miR-4290, hsa-miR-4292, hsa-miR-4294, hsa-miR-4299, hsa-miR-4300, hsa-miR-431-5p, hsa-miR-4315, hsa-miR-4324, hsa-miR-4326, hsa-miR-433-3p, hsa-miR-4418, hsa-miR-4420, hsa-miR-4421, hsa-miR-4423-5p, hsa-miR-4424, hsa-miR-4428,
hsa-miR-4430, hsa-miR-4432, hsa-miR-4433a-3p, hsa-miR-4435, hsa-miR-4436a, hsa-miR-4436b-5p, hsa-miR-4437, hsa-miR-4438, hsa-miR-4441, hsa-miR-4452, hsa-miR-4454, hsa-miR-4455, hsa-miR-4456, hsa-miR-4457, hsa-miR-4458, hsa-miR-4460, hsa-miR-4466, hsa-miR-4469, hsa-miR-4470, hsa-miR-4471, hsa-miR-4476, hsa-miR-4478, hsa-miR-4482-3p, hsa-miR-4485-3p, hsa-miR-4492,
hsa-miR-4493, hsa-miR-4498, hsa-miR-4499, hsa-miR-449a, hsa-miR-449b-5p, hsa-miR-4500, hsa-miR-4508, hsa-miR-4509, hsa-miR-450a-1-3p, hsa-miR-4511, hsa-miR-4513, hsa-miR-4518, hsa-miR-451a, hsa-miR-4522, hsa-miR-4524a-3p, hsa-miR-4524b-3p, hsa-miR-4525, hsa-miR-4529-5p, hsa-miR-4530, hsa-miR-4537, hsa-miR-4539, hsa-miR-455-3p, hsa-miR-455-5p, hsa-miR-4634, hsa-miR-4635,
hsa-miR-4639-3p, hsa-miR-4643, hsa-miR-4645-5p, hsa-miR-4649-3p, hsa-miR-4651, hsa-miR-466, hsa-miR-4662a-3p, hsa-miR-4663, hsa-miR-4664-5p, hsa-miR-4665-3p, hsa-miR-4665-5p, hsa-miR-4667-3p, hsa-miR-4668-5p, hsa-miR-4670-3p, hsa-miR-4673, hsa-miR-4674, hsa-miR-4676-5p, hsa-miR-4677-5p, hsa-miR-4680-3p, hsa-miR-4680-5p, hsa-miR-4682, hsa-miR-4683, hsa-miR-4684-3p, hsa-miR-4684-5p, hsa-miR-4685-3p,
hsa-miR-4685-5p, hsa-miR-4689, hsa-miR-4691-5p, hsa-miR-4695-3p, hsa-miR-4695-5p, hsa-miR-4701-3p, hsa-miR-4701-5p, hsa-miR-4703-3p, hsa-miR-4706, hsa-miR-4707-3p, hsa-miR-4707-5p, hsa-miR-4709-5p, hsa-miR-4710, hsa-miR-4712-3p, hsa-miR-4715-3p, hsa-miR-4716-5p, hsa-miR-4717-3p, hsa-miR-4717-5p, hsa-miR-4719, hsa-miR-4721, hsa-miR-4722-3p, hsa-miR-4722-5p, hsa-miR-4723-3p, hsa-miR-4723-5p, hsa-miR-4727-3p,
hsa-miR-4728-5p, hsa-miR-4731-5p, hsa-miR-4732-3p, hsa-miR-4733-3p, hsa-miR-4733-5p, hsa-miR-4735-5p, hsa-miR-4740-3p, hsa-miR-4744, hsa-miR-4745-3p, hsa-miR-4747-5p, hsa-miR-4749-5p, hsa-miR-4753-3p, hsa-miR-4753-5p, hsa-miR-4755-3p, hsa-miR-4757-5p, hsa-miR-4762-5p, hsa-miR-4766-5p, hsa-miR-4768-3p, hsa-miR-4768-5p, hsa-miR-4774-3p, hsa-miR-4775, hsa-miR-4778-3p, hsa-miR-4779, hsa-miR-4781-3p, hsa-miR-4784,
hsa-miR-4786-3p, hsa-miR-4786-5p, hsa-miR-4789-3p, hsa-miR-4789-5p, hsa-miR-4793-3p, hsa-miR-4796-3p, hsa-miR-4797-5p, hsa-miR-4798-3p, hsa-miR-4802-3p, hsa-miR-484, hsa-miR-485-5p, hsa-miR-486-3p, hsa-miR-486-5p, hsa-miR-489-3p, hsa-miR-490-3p, hsa-miR-490-5p, hsa-miR-495-3p, hsa-miR-497-5p, hsa-miR-498-5p, hsa-miR-499a-5p, hsa-miR-5000-3p, hsa-miR-5001-5p, hsa-miR-500a-3p, hsa-miR-500a-5p, hsa-miR-5010-5p,
hsa-miR-5011-5p, hsa-miR-503-5p, hsa-miR-504-3p, hsa-miR-504-5p, hsa-miR-505-3p, hsa-miR-506-5p, hsa-miR-5088-3p, hsa-miR-5089-3p, hsa-miR-5089-5p, hsa-miR-509-3-5p, hsa-miR-509-5p, hsa-miR-510-5p, hsa-miR-512-3p, hsa-miR-512-5p, hsa-miR-513b-5p, hsa-miR-514a-3p, hsa-miR-514b-3p, hsa-miR-515-3p, hsa-miR-515-5p, hsa-miR-5186, hsa-miR-5189-5p, hsa-miR-518a-3p, hsa-miR-518a-5p, hsa-miR-518b, hsa-miR-518c-3p,
hsa-miR-518d-3p, hsa-miR-518e-3p, hsa-miR-518f-3p, hsa-miR-5190, hsa-miR-5194, hsa-miR-5196-5p, hsa-miR-519d-3p, hsa-miR-519e-3p, hsa-miR-519e-5p, hsa-miR-520a-3p, hsa-miR-520a-5p, hsa-miR-520b-3p, hsa-miR-520c-3p, hsa-miR-520d-3p, hsa-miR-520e-3p, hsa-miR-524-3p, hsa-miR-525-3p, hsa-miR-525-5p, hsa-miR-526b-3p, hsa-miR-526b-5p, hsa-miR-527, hsa-miR-532-3p, hsa-miR-532-5p, hsa-miR-542-3p, hsa-miR-544b,
hsa-miR-545-5p, hsa-miR-548a-3p, hsa-miR-548aa, hsa-miR-548ac, hsa-miR-548ae-3p, hsa-miR-548ah-3p, hsa-miR-548ah-5p, hsa-miR-548aj-3p, hsa-miR-548am-3p, hsa-miR-548ap-3p, hsa-miR-548aq-3p, hsa-miR-548ar-3p, hsa-miR-548at-3p, hsa-miR-548aw, hsa-miR-548ay-3p, hsa-miR-548az-3p, hsa-miR-548bb-3p, hsa-miR-548c-3p, hsa-miR-548d-3p, hsa-miR-548e-3p, hsa-miR-548e-5p, hsa-miR-548f-3p, hsa-miR-548h-3p, hsa-miR-548j-3p, hsa-miR-548n,
hsa-miR-548q, hsa-miR-548s, hsa-miR-548t-3p, hsa-miR-548v, hsa-miR-548x-3p, hsa-miR-548z, hsa-miR-551b-5p, hsa-miR-552-3p, hsa-miR-556-5p, hsa-miR-5580-5p, hsa-miR-5582-3p, hsa-miR-5587-3p, hsa-miR-5589-3p, hsa-miR-5589-5p, hsa-miR-5591-5p, hsa-miR-561-5p, hsa-miR-562, hsa-miR-567, hsa-miR-568, hsa-miR-5680, hsa-miR-5681a, hsa-miR-5683, hsa-miR-5688, hsa-miR-5690, hsa-miR-5691,
hsa-miR-5693, hsa-miR-5696, hsa-miR-5698, hsa-miR-5699-3p, hsa-miR-570-3p, hsa-miR-5701, hsa-miR-5704, hsa-miR-572, hsa-miR-573, hsa-miR-574-5p, hsa-miR-575, hsa-miR-577, hsa-miR-578, hsa-miR-579-3p, hsa-miR-585-5p, hsa-miR-588, hsa-miR-590-3p, hsa-miR-593-3p, hsa-miR-596, hsa-miR-603, hsa-miR-6068, hsa-miR-6077, hsa-miR-6078, hsa-miR-6079, hsa-miR-608,
hsa-miR-6081, hsa-miR-6083, hsa-miR-6084, hsa-miR-6086, hsa-miR-6089, hsa-miR-609, hsa-miR-6090, hsa-miR-610, hsa-miR-612, hsa-miR-6124, hsa-miR-6131, hsa-miR-615-3p, hsa-miR-6165, hsa-miR-619-5p, hsa-miR-625-5p, hsa-miR-627-3p, hsa-miR-628-3p, hsa-miR-628-5p, hsa-miR-629-3p, hsa-miR-631, hsa-miR-635, hsa-miR-637, hsa-miR-640, hsa-miR-642a-3p, hsa-miR-642a-5p,
hsa-miR-642b-3p, hsa-miR-643, hsa-miR-647, hsa-miR-6499-3p, hsa-miR-6499-5p, hsa-miR-650, hsa-miR-6500-3p, hsa-miR-6501-5p, hsa-miR-6502-3p, hsa-miR-6504-3p, hsa-miR-6506-5p, hsa-miR-6508-5p, hsa-miR-651-3p, hsa-miR-6511a-3p, hsa-miR-6511a-5p, hsa-miR-6511b-3p, hsa-miR-6513-5p, hsa-miR-6514-3p, hsa-miR-6515-3p, hsa-miR-6515-5p, hsa-miR-6516-5p, hsa-miR-656-3p, hsa-miR-657, hsa-miR-658, hsa-miR-660-3p,
hsa-miR-661, hsa-miR-662, hsa-miR-663a, hsa-miR-664b-3p, hsa-miR-665, hsa-miR-668-3p, hsa-miR-671-5p, hsa-miR-6717-5p, hsa-miR-6724-5p, hsa-miR-6726-3p, hsa-miR-6726-5p, hsa-miR-6727-3p, hsa-miR-6731-3p, hsa-miR-6731-5p, hsa-miR-6732-3p, hsa-miR-6732-5p, hsa-miR-6733-3p, hsa-miR-6733-5p, hsa-miR-6736-5p, hsa-miR-6737-5p, hsa-miR-6738-5p, hsa-miR-6739-3p, hsa-miR-6739-5p, hsa-miR-6741-3p, hsa-miR-6742-3p,
hsa-miR-6743-3p, hsa-miR-6744-3p, hsa-miR-6745, hsa-miR-6746-5p, hsa-miR-6747-3p, hsa-miR-6747-5p, hsa-miR-6748-3p, hsa-miR-6748-5p, hsa-miR-6749-3p, hsa-miR-675-5p, hsa-miR-6750-5p, hsa-miR-6752-3p, hsa-miR-6752-5p, hsa-miR-6753-5p, hsa-miR-6754-3p, hsa-miR-6754-5p, hsa-miR-6756-3p, hsa-miR-6756-5p, hsa-miR-6757-3p, hsa-miR-6759-3p, hsa-miR-6760-3p, hsa-miR-6760-5p, hsa-miR-6761-5p, hsa-miR-6763-3p, hsa-miR-6765-5p,
hsa-miR-6766-5p, hsa-miR-6769a-5p, hsa-miR-6769b-3p, hsa-miR-6769b-5p, hsa-miR-6771-5p, hsa-miR-6772-5p, hsa-miR-6773-3p, hsa-miR-6773-5p, hsa-miR-6774-5p, hsa-miR-6776-5p, hsa-miR-6778-3p, hsa-miR-6779-3p, hsa-miR-6779-5p, hsa-miR-6780a-3p, hsa-miR-6780a-5p, hsa-miR-6781-3p, hsa-miR-6782-5p, hsa-miR-6783-3p, hsa-miR-6783-5p, hsa-miR-6784-5p, hsa-miR-6785-3p, hsa-miR-6785-5p, hsa-miR-6787-3p, hsa-miR-6787-5p, hsa-miR-6788-5p,
hsa-miR-6789-3p, hsa-miR-6790-3p, hsa-miR-6791-5p, hsa-miR-6792-3p, hsa-miR-6794-3p, hsa-miR-6797-5p, hsa-miR-6798-5p, hsa-miR-6799-3p, hsa-miR-6799-5p, hsa-miR-6804-3p, hsa-miR-6804-5p, hsa-miR-6805-3p, hsa-miR-6807-5p, hsa-miR-6808-5p, hsa-miR-6809-3p, hsa-miR-6811-3p, hsa-miR-6812-3p, hsa-miR-6812-5p, hsa-miR-6815-3p, hsa-miR-6817-3p, hsa-miR-6818-3p, hsa-miR-6819-5p, hsa-miR-6820-3p, hsa-miR-6821-3p, hsa-miR-6822-5p,
hsa-miR-6825-5p, hsa-miR-6827-5p, hsa-miR-6828-5p, hsa-miR-6830-5p, hsa-miR-6831-3p, hsa-miR-6832-3p, hsa-miR-6833-3p, hsa-miR-6836-3p, hsa-miR-6837-3p, hsa-miR-6837-5p, hsa-miR-6838-5p, hsa-miR-6840-3p, hsa-miR-6840-5p, hsa-miR-6842-3p, hsa-miR-6842-5p, hsa-miR-6843-3p, hsa-miR-6845-3p, hsa-miR-6846-3p, hsa-miR-6848-3p, hsa-miR-6849-3p, hsa-miR-6852-5p, hsa-miR-6855-3p, hsa-miR-6856-3p, hsa-miR-6858-3p, hsa-miR-6858-5p,
hsa-miR-6860, hsa-miR-6864-3p, hsa-miR-6865-3p, hsa-miR-6867-3p, hsa-miR-6867-5p, hsa-miR-6870-5p, hsa-miR-6871-3p, hsa-miR-6872-3p, hsa-miR-6873-3p, hsa-miR-6873-5p, hsa-miR-6875-3p, hsa-miR-6875-5p, hsa-miR-6876-5p, hsa-miR-6878-3p, hsa-miR-6880-5p, hsa-miR-6881-3p, hsa-miR-6883-5p, hsa-miR-6884-5p, hsa-miR-6886-3p, hsa-miR-6888-5p, hsa-miR-6890-3p, hsa-miR-6890-5p, hsa-miR-6892-3p, hsa-miR-6893-5p, hsa-miR-6895-3p,
hsa-miR-7-1-3p, hsa-miR-7-2-3p, hsa-miR-7-5p, hsa-miR-708-3p, hsa-miR-7106-5p, hsa-miR-7107-5p, hsa-miR-7110-3p, hsa-miR-7110-5p, hsa-miR-7111-3p, hsa-miR-7111-5p, hsa-miR-7112-5p, hsa-miR-7113-3p, hsa-miR-7113-5p, hsa-miR-7114-3p, hsa-miR-7151-3p, hsa-miR-7152-5p, hsa-miR-7154-5p, hsa-miR-7156-5p, hsa-miR-7158-3p, hsa-miR-7159-3p, hsa-miR-7159-5p, hsa-miR-7160-5p, hsa-miR-744-3p, hsa-miR-744-5p, hsa-miR-759,
hsa-miR-760, hsa-miR-761, hsa-miR-762, hsa-miR-764, hsa-miR-766-3p, hsa-miR-766-5p, hsa-miR-767-5p, hsa-miR-7706, hsa-miR-7843-3p, hsa-miR-7847-3p, hsa-miR-7851-3p, hsa-miR-7855-5p, hsa-miR-7977, hsa-miR-7978, hsa-miR-8052, hsa-miR-8053, hsa-miR-8055, hsa-miR-8059, hsa-miR-8065, hsa-miR-8067, hsa-miR-8072, hsa-miR-8073, hsa-miR-8077, hsa-miR-8083, hsa-miR-8084,
hsa-miR-8085, hsa-miR-8485, hsa-miR-873-3p, hsa-miR-873-5p, hsa-miR-876-3p, hsa-miR-877-3p, hsa-miR-877-5p, hsa-miR-887-5p, hsa-miR-888-3p, hsa-miR-889-3p, hsa-miR-892c-5p, hsa-miR-9-5p, hsa-miR-920, hsa-miR-922, hsa-miR-93-3p, hsa-miR-93-5p, hsa-miR-938, hsa-miR-939-3p, hsa-miR-940, hsa-miR-942-5p, hsa-miR-95-5p, hsa-miR-9500, hsa-miR-98-5p, hsa-miR-99a-5p, hsa-miR-99b-3p
